Epidermolysis Bullosa Simplex Kobner
Homo sapiens, DisGeNET, all sources

UMLS: C0079299
Class: Congenital Abnormality

Score 0.3 or more (3):
KRT14 KRT5 ITGB4

Score 0.1 to 0.3 (1):
KLHL24

Score below 0.1, mostly text-mined (3):
PLEC, DST, NAT9
